# metanephric comma-shaped body morphogenesis (GO:0072278)

Organism: Mus musculus
Source: miEAA, GO Annotations indirect mature

microRNAs (1):
- mmu-miR-124-3p
